Organism: Drosophila melanogaster
Source: Gene Ontology annotations
Aspect: biological process
Evidence codes: IBA biological aspect of ancestor; IEA electronic annotation

Genes annotated directly (2):
- Adsl (Adenylosuccinate lyase): involved in, IBA; IEA
- Adss (Adenylosuccinate synthetase): involved in, IBA; IEA

GO term: 'de novo' AMP biosynthetic process
The chemical reactions and pathways resulting in the formation of adenosine monophosphate (AMP) from inosine 5'-monophosphate (IMP).
Identifier: GO:0044208
Parent terms: is a AMP biosynthetic process
